Organism: Homo sapiens
Source: Harmonizome dataset HMDB Metabolites of Enzymes
Set type: metabolite
Association: protein-metabolite associations by manual literature curation
Measurement: association by literature curation

Genes (34):
MOGAT2, PNPLA4, PNLIP, MOGAT3, LIPC, APOA1, APOC3, LIPG, APOE, MOGAT1, CD36, CEL, APOA5, DGAT1, PNLIPRP2, CES1, LIPF, PLB1, CETP, MGLL, CPT1B, LIPA, CPT1A, PNPLA3, LPL,
APOA4, LIPE, PNLIPRP1, DGAT2, CPT2, MTTP, APOB, SLC27A1, P4HB

Set: TG(20:2n6/20:3(5Z,8Z,11Z)/20:3n6)
Link: http://www.hmdb.ca/metabolites/HMDB53421
